Gene list: dnc-2
Species: Caenorhabditis elegans
Database: WormEnrichr library PPI Hubs BioGRID 2018
Set type: interaction partners of the named gene

Genes (24):
ant-1.1, dnc-2, atp-2, ifb-1, tsg-101, dnc-1, imb-2, npp-21, lec-1, snr-2, pph-4.1, swsn-1, nlp-99, ccep-97, arp-1, dnc-3, C17E4.2, par-6, art-1, tct-1, csn-5, rack-1, pas-4, san-1
